Organism: Homo sapiens
Source: Harmonizome dataset Pathway Commons Protein-Protein Interactions
Set type: interacting protein
Association: protein-protein associations from low-throughput or high-throughput protein-protein interaction data
Measurement: association by data aggregation

Genes (2):
ELAVL1, UBC

Gene set: ANO6
anoctamin 6. This gene encodes a multi-pass transmembrane protein that belongs to the anoctamin family. This protein is an essential component for the calcium-dependent exposure of phosphatidylserine on the cell surface. The scrambling of phospholipid occurs in various biological systems, such as when blood platelets are activated, they expose phosphatidylserine to trigger the clotting system. Mutations in this gene are associated with Scott syndrome. Alternatively spliced transcript variants encoding different isoforms have been found for this gene.[provided by RefSeq, Mar 2011] (NCBI Entrez Gene Database, 196527)
Link: http://www.ncbi.nlm.nih.gov/gene/196527
